# MSX2 (msh homeobox 2)

Organism: Homo sapiens
Source: ChEA3 tissue library, endocrine glands
Content: genes co-expressed with the factor in samples of this tissue

Co-expressed genes (300):
GATA3, PAX1, PVALB, FOXL2, PLAT, EFNB3, NCKIPSD, EZR, KIF13B, VMO1, GREM2, CADM4, DSG2, BSPRY, RAB11FIP5, LYNX1, PLP1, CISD1, SEPTIN5, ALOX12B, IPMK, DSC2, CASR, SLC9A2, PRLR,
FMN2, HCG4P3, MYO5A, HMGXB3, LGI2, RTKN, SV2A, EPN3, MAFB, B4GALNT4, SGK1, PTN, FGF19, OSGIN2, EPHA7, DCAF12L2, RAB6D, SCAMP5, EPGN, CRACD, TNFSF10, SMKR1, PACS1, TINF2, CHRNA4,
EMX1, RNF217, DIRAS1, GPR162, OTUD1, RAB6C, ZNF664, CLIC6, FILIP1L, YPEL2, FAM107B, RALB, TPSP2, PTPN23, FBLN1, RTN1, SIX1, CXCL16, RP11-1223D19.5, PCDHAC2, DENND1C, PRKCG, LRP10, MT-ATP8, KCND2,
TM4SF5, IL4R, ABLIM3, SLC7A8, ADAM23, PCDHAC1, CD109, PPM1H, FAM25C, COL26A1, SLC4A2, ANKRD34B, DAXX, SOCS2, STK38L, NDRG1, HSPB8, YPEL5, DMRT3, ESPN, HCAR1, TDRKH, SYK, RLN1, EPOP,
SYCP2L, KL, ETS2, LRRC61, PGCKA1, RAPGEF5, ARF3, ACTN4, ROR1, KANSL1L, H1-0, GIGYF2, ESRRG, MYO1D, SLC17A5, SPATA17, GCNT1, DNAH11, ENPEP, PRR18, FAM171A1, CHGA, PCDHA13, DMTN, GCM2,
RAB19, PIK3C2G, PDGFB, AC004381.6, NLGN4X, S100A11, PRSS22, EPB41L3, RHOV, CCDC86, ACVR1B, MCC, TNFRSF21, GAD1, COBL, N4BP3, PDE4A, TNFRSF18, MICALL1, SLC36A1, KCNJ13, PLCL1, DCTN1, C10orf71, AC006994.3,
TJP2, CA11, B4GALNT3, EEIG1, MYO6, ITGAV, SLC9D1, GLTPD2, STBD1, PLA1A, ELOVL2, ENTREP2, ZBTB45P2, ARHGEF37, FLRT3, CRIM1, MAGEE1, ANXA7, MORN5, SERINC2, FAM110A, NEXMIF, SPTB, SYNGR3, CLIP1,
ITGA2, NXPE2, NLRP5, SEPTIN3, SELENOI, ACSL3, SREBF2, EMILIN2, PGLYRP3, ATP7B, ZMYND15, RAB15, MICOS10-NBL1, PPY, SOWAHB, RAB17, LRRFIP1, GPR160, RP11-83M16.4, PLA2G4A, ATP5PBP5, TMEM61, PGM5P4, SLC7A7, CGN,
KLF17P2, BCL2L2, PGM1, NUCB2, KCNJ16, PDLIM1, PHC1P1, SPOCK3, RAB6B, MAP7, SLC31A2, SPINT1, PCDHGB2, BX842568.1, PTMS, ZBED10P, AKR1C3, TSSK5P, PYGO1, ANO6, TMEM127, FUCA2, DOP1B, LOC102723475, TEAD2,
SCRN1, ABCG4, RAP1GAP2, TRIM47, ARL6, PIEZO1, TNFAIP2, PRR36, SGPP2, MPP2, DENR, PPP1R26, GUCY1B1, GOLGA8T, HMGA1P8, SLC27A2, DMRT2, CNNM3, ITGB6, TBC1D1, PSG4, CHDH, EIF2AK1, TMEM74B, IRX3,
RCAN1, TTC22, TNK1, RP11-627D16.2, ADGRG2, MEGF8, CH17-140K24.5, HSFX1, ID2, KLHDC7B, TOM1L1, AL034550.1, ABCC4, CBX6, ATP6AP2, KIF5B, SELL, IL17RD, PTHLH, KIF3B, NUCB1, CAPN2, ATP2C1, CHD3, AC112229.1,
BP-2171C21.4, TNIP1, TMEM221, DDR1, ACTR1B, CRB3, CYFIP2, EPSTI1, CAPG, FRMPD4, CANT1, KIF1C, RP11-40A7.2, RP11-1134I14.4, LGMN, GJA3, BX842568.2, NPY6RP, GRIK5, CCDC184, CD59, MGAT4A, CRIPTOP7, ALDH3B2, SPAG6
